resistance to chemicals: decreased (pentachlorophenol)
Saccharomyces cerevisiae S288C, Saccharomyces Genome Database phenotype annotations

Parent terms: is a resistance to chemicals: decreased

Genes whose perturbation gives this phenotype (135):
- SHP1 (protein phosphatase regulator SHP1): null, systematic mutation set PMID:20967895
- REI1 (Rei1p): null, systematic mutation set PMID:20967895
- CLC1 (clathrin light chain CLC1): null, systematic mutation set PMID:20967895
- RSM7 (mitochondrial 37S ribosomal protein uS7m RSM7): null, systematic mutation set PMID:20967895
- RPL39 (60S ribosomal protein eL39 RPL39): null, systematic mutation set PMID:20967895
- STO1 (Sto1p): null, systematic mutation set PMID:20967895
- YBL044W (uncharacterized protein): null, systematic mutation set PMID:20967895
- GLY1 (threonine aldolase GLY1): null, systematic mutation set PMID:20967895
- GET2 (GET complex subunit GET2): null, systematic mutation set PMID:20967895
- ELO3 (fatty acid elongase ELO3): null, systematic mutation set PMID:20967895
- YHR022C (uncharacterized protein): null, systematic mutation set PMID:20967895
- YNL235C: null, systematic mutation set PMID:20967895
- YPL062W (uncharacterized protein): null, systematic mutation set PMID:20967895
- ADK1 (adenylate kinase ADK1): null, systematic mutation set PMID:20967895
- SAC3 (Sac3p): null, systematic mutation set PMID:20967895
- RPL13B (60S ribosomal protein eL13 RPL13B): null, systematic mutation set PMID:20967895
- VPH2 (Vph2p): null, systematic mutation set PMID:20967895
- MMS22 (Mms22p): null, systematic mutation set PMID:20967895
- TVP18 (Tvp18p): null, systematic mutation set PMID:20967895
- YGR017W (uncharacterized protein): null, systematic mutation set PMID:20967895
- RPS26B (40S ribosomal protein eS26 RPS26B): null, systematic mutation set PMID:20967895
- MRPL37 (mitochondrial 54S ribosomal protein mL54 MRPL37): null, systematic mutation set PMID:20967895
- YBL094C: null, systematic mutation set PMID:20967895
- SNF6 (Snf6p): null, systematic mutation set PMID:20967895
- YGR064W: null, systematic mutation set PMID:20967895
- YLR400W: null, systematic mutation set PMID:20967895
- ARO1 (pentafunctional protein ARO1p): null, systematic mutation set PMID:20967895
- EHT1 (medium-chain fatty acid ethyl ester synthase/esterase): null, systematic mutation set PMID:20967895
- UAF30 (Uaf30p): null, systematic mutation set PMID:20967895
- MRPL51 (mitochondrial 54S ribosomal protein mL43 MRPL51): null, systematic mutation set PMID:20967895
- RPS29A (40S ribosomal protein uS14 RPS29A): null, systematic mutation set PMID:20967895
- RRG8 (Rrg8p): null, systematic mutation set PMID:20967895
- YDR008C: null, systematic mutation set PMID:20967895
- RRT5 (Rrt5p): null, systematic mutation set PMID:20967895
- KEX2 (kexin KEX2): null, systematic mutation set PMID:20967895
- SWA2 (auxilin-like protein SWA2): null, systematic mutation set PMID:20967895
- EXG1 (glucan 1,3-beta-glucosidase): null, systematic mutation set PMID:20967895
- CRF1 (Crf1p): null, systematic mutation set PMID:20967895
- ATP15 (F1F0 ATP synthase subunit epsilon): null, systematic mutation set PMID:20967895
- SPT21 (Spt21p): null, systematic mutation set PMID:20967895
- DBP7 (putative ATP-dependent RNA helicase): null, systematic mutation set PMID:20967895
- YJL193W (uncharacterized protein): null, systematic mutation set PMID:20967895
- RDR1 (Rdr1p): null, systematic mutation set PMID:20967895
- COS1 (Cos1p): null, systematic mutation set PMID:20967895
- YDR154C: null, systematic mutation set PMID:20967895
- YKL169C: null, systematic mutation set PMID:20967895
- YIM2 (Dubious open reading frame; unlikely to encode a functional protein, based on available experimental and comparative sequence data; not conserved in closely related Saccharomyces species; 5% of ORF overlaps the verified gene IMP1): null, systematic mutation set PMID:20967895
- CLA4 (serine/threonine protein kinase CLA4): null, systematic mutation set PMID:20967895
- MRPL49 (mitochondrial 54S ribosomal protein bL21m MRPL49): null, systematic mutation set PMID:20967895
- RPL17B (60S ribosomal protein uL22 RPL17B): null, systematic mutation set PMID:20967895
- PUT2 (1-pyrroline-5-carboxylate dehydrogenase): null, systematic mutation set PMID:20967895
- RBH1 (Rbh1p): null, systematic mutation set PMID:20967895
- YJL163C (uncharacterized protein): null, systematic mutation set PMID:20967895
- BOL2 (Bol2p): null, systematic mutation set PMID:20967895
- VMA11 (H(+)-transporting V0 sector ATPase subunit c'): null, systematic mutation set PMID:20967895
- RPL37A (60S ribosomal protein eL37 RPL37A): null, systematic mutation set PMID:20967895
- YNL198C: null, systematic mutation set PMID:20967895
- RPB4 (DNA-directed RNA polymerase II subunit RPB4): null, systematic mutation set PMID:20967895
- RPL14A (60S ribosomal protein eL14 RPL14A): null, systematic mutation set PMID:20967895
- YLR184W: null, systematic mutation set PMID:20967895
- YBL053W: null, systematic mutation set PMID:20967895
- ACF4 (Acf4p): null, systematic mutation set PMID:20967895
- PEP3 (tethering complex subunit PEP3): null, systematic mutation set PMID:20967895
- SKI7 (Ski7p): null, systematic mutation set PMID:20967895
- RPS7A (40S ribosomal protein eS7 RPS7A): null, systematic mutation set PMID:20967895
- ISA1 (Fe-binding Fe/S cluster assembly protein ISA1): null, systematic mutation set PMID:20967895
- ARO7 (chorismate mutase ARO7): null, systematic mutation set PMID:20967895
- HXT4 (hexose transporter HXT4): null, systematic mutation set PMID:20967895
- NGG1 (histone acetyltransferase NGG1): null, systematic mutation set PMID:20967895
- VPS65 (Dubious open reading frame; unlikely to encode a functional protein, based on available experimental and comparative sequence data; not conserved in closely related Saccharomyces species; 75% of ORF overlaps the verified gene SFH1; deletion causes a vacuolar protein sorting defect and blocks anaerobic growth): null, systematic mutation set PMID:20967895
- UBP12 (putative ubiquitin-specific protease UBP12): null, systematic mutation set PMID:20967895
- YLR232W: null, systematic mutation set PMID:20967895
- JJJ2 (Jjj2p): null, systematic mutation set PMID:20967895
- FUN12 (translation initiation factor eIF5B): null, systematic mutation set PMID:20967895
- EDC1 (Edc1p): null, systematic mutation set PMID:20967895
- RPS24A (40S ribosomal protein eS24 RPS24A): null, systematic mutation set PMID:20967895
- VMA7 (H(+)-transporting V1 sector ATPase subunit F): null, systematic mutation set PMID:20967895
- TAF14 (TATA-binding protein-associated factor TAF14): null, systematic mutation set PMID:20967895
- GUP1 (O-acyltransferase): null, systematic mutation set PMID:20967895
- HDA2 (Hda2p): null, systematic mutation set PMID:20967895
- UPS3 (Ups3p): null, systematic mutation set PMID:20967895
- YMR084W (putative glutamine--fructose-6-phosphate transaminase): null, systematic mutation set PMID:20967895
- MRPL16 (mitochondrial 54S ribosomal protein uL16m MRPL16): null, systematic mutation set PMID:20967895
- AIM4 (Aim4p): null, systematic mutation set PMID:20967895
- SIR4 (chromatin-silencing protein SIR4): null, systematic mutation set PMID:20967895
- NMD4 (Nmd4p): null, systematic mutation set PMID:20967895
- GIM5 (Gim5p): null, systematic mutation set PMID:20967895
- YHL041W (uncharacterized protein): null, systematic mutation set PMID:20967895
- HTD2 (hydroxyacyl-thioester dehydratase HTD2): null, systematic mutation set PMID:20967895
- ERV14 (cornichon family protein): null, systematic mutation set PMID:20967895
- RIB4 (lumazine synthase RIB4): null, systematic mutation set PMID:20967895
- QCR8 (ubiquinol--cytochrome-c reductase subunit 8): null, systematic mutation set PMID:20967895
- SLS1 (Sls1p): null, systematic mutation set PMID:20967895
- AGC1 (citrin): null, systematic mutation set PMID:20967895
- RSC2 (Rsc2p): null, systematic mutation set PMID:20967895
- YNL226W: null, systematic mutation set PMID:20967895
- ATP5 (F1F0 ATP synthase subunit 5): null, systematic mutation set PMID:20967895
- YKL118W: null, systematic mutation set PMID:20967895
- SAS3 (histone acetyltransferase): null, systematic mutation set PMID:20967895
- YOL050C: null, systematic mutation set PMID:20967895
- BUB1 (protein kinase BUB1): null, systematic mutation set PMID:20967895
- COR1 (ubiquinol--cytochrome-c reductase subunit COR1): null, systematic mutation set PMID:20967895
- HTA1 (histone H2A): null, systematic mutation set PMID:20967895
- ABF2 (DNA-binding protein ABF2): null, systematic mutation set PMID:20967895
- YDR215C (uncharacterized protein): null, systematic mutation set PMID:20967895
- VPS64 (Vps64p): null, systematic mutation set PMID:20967895
- PUT4 (proline permease PUT4): null, systematic mutation set PMID:20967895
- THR1 (homoserine kinase): null, systematic mutation set PMID:20967895
- RAI1 (decapping nuclease): null, systematic mutation set PMID:20967895
- APM2 (Apm2p): null, systematic mutation set PMID:20967895
- TES1 (palmitoyl-CoA hydrolase): null, systematic mutation set PMID:20967895
- RML2 (mitochondrial 54S ribosomal protein uL2m RML2): null, systematic mutation set PMID:20967895
- GON7 (chromatin DNA-binding EKC/KEOPS complex subunit GON7): null, systematic mutation set PMID:20967895
- YNL171C: null, systematic mutation set PMID:20967895
- RSA1 (Rsa1p): null, systematic mutation set PMID:20967895
- ECM19 (Ecm19p): null, systematic mutation set PMID:20967895
- FRE3 (ferric-chelate reductase): null, systematic mutation set PMID:20967895
- NPL3 (mRNA-binding protein NPL3): null, systematic mutation set PMID:20967895
- BUD19 (Dubious open reading frame; unlikely to encode a functional protein, based on available experimental and comparative sequence data; not conserved in closely related Saccharomyces species; 88% of ORF overlaps the verified gene RPL39; diploid mutant displays a weak budding pattern phenotype in a systematic assay): null, systematic mutation set PMID:20967895
- CDC73 (Cdc73p): null, systematic mutation set PMID:20967895
- YLR311C: null, systematic mutation set PMID:20967895
- IMG2 (mitochondrial 54S ribosomal protein mL49 IMG2): null, systematic mutation set PMID:20967895
- DIA2 (DNA-binding SCF ubiquitin ligase subunit DIA2): null, systematic mutation set PMID:20967895
- FIT3 (Fit3p): null, systematic mutation set PMID:20967895
- GTO1 (omega-class glutathione transferase): null, systematic mutation set PMID:20967895
- RPS10A (40S ribosomal protein eS10 RPS10A): null, systematic mutation set PMID:20967895
- MRPL15 (mitochondrial 54S ribosomal protein mL57 MRPL15): null, systematic mutation set PMID:20967895
- CAX4 (dolichyldiphosphatase): null, systematic mutation set PMID:20967895
- REF2 (RNA-processing protein REF2): null, systematic mutation set PMID:20967895
- AMF1 (Amf1p): null, systematic mutation set PMID:20967895
- HFI1 (Hfi1p): null, systematic mutation set PMID:20967895
- YOL150C: null, systematic mutation set PMID:20967895
- MRP21 (mitochondrial 37S ribosomal protein bS21m MRP21): null, systematic mutation set PMID:20967895
- TRP2 (anthranilate synthase TRP2): null, systematic mutation set PMID:20967895
- SHU2 (Shu2p): null, systematic mutation set PMID:20967895
